cellular homeostasis
Gallus gallus, Gene Ontology annotations

Any process involved in the maintenance of an internal steady state at the level of the cell.

Identifier: GO:0019725
Parent terms: is a homeostatic process
Child terms with annotated genes: cell volume homeostasis (16); ubiquitin recycling (5); cell redox homeostasis (45); muscle cell cellular homeostasis (5); intracellular chemical homeostasis (316); neuron cellular homeostasis (25)
Aspect: biological process
Further genes annotated only to more specific terms: 382
Evidence codes: IEA electronic annotation; ISS sequence or structural similarity

Genes annotated directly (4):
- RHOT1 (ras homolog family member T1): involved in, IEA; ISS
- TRIM32 (tripartite motif containing 32): involved in, IEA
- AQP1 (aquaporin 1): involved in, IEA
- RHOT2 (ras homolog family member T2): involved in, IEA; ISS
